Organism: Homo sapiens
Source: Enrichr library DisGeNET
Set type: genes associated with a disease
Resource: https://www.disgenet.org

Genes (1702):
PRKCH FGF1 GFI1B NOTCH2 FRA7G FNDC3A GPRC5A YWHAE ADIPOQ HIF1A PIGN AHCY CAMK1 MBD2 FANCE BIRC6 ABCA4 CEBPE SYNGR1 FCGR2B ARHGEF1 FKBP4 LTBR MTHFD2 CDC73
MIR20A TGIF1 SMAD5 SULT1A1 TAL1 NOS1 MIR204 FUT1 MIR34B SPINK1 FBXL2 RASSF1 HIPK2 STAT1 KMT2C FZR1 SPRY4 SLC9A1 PNO1 TIMP2 IGF1 E2F3 DOCK4 CYP3A4 CD274
MAD1L1 ALPI HMGA2 AURKB SMPD1 KLRK1 SEPTIN5 IL7 WNT1 CD58 TSC2 PTK2B CXXC5 GGT2P NOL3 WEE1 ERCC2 LILRB1 AD7 PCSK7 POU5F1 TSPAN3 NFKB1 BCL2L1 USP1
EPHX1 ERVK-10 MMP9 CASP7 TRIB1 DNMT1 GAS7 RASA2 TNFSF13 DUSP1 UNG JUND ARNT TPSD1 FOXO1 EPO HPRT1 GEM FCGR3B BSPH1 NME1-NME2 MIR337 YY1 CBLC EMC3
GGTLC4P TYRO3 LPXN AQP9 ADGRE5 CES1 USP9Y AVP AAA4 DCTN6 PIK3R3 CARTPT HOXB7 CCN3 NUDC AKAP12 NR0B2 A2ML1 SEPTIN7 PMAIP1 IGF1R PEBP1 SOS1 BEX1 PDE4B
CUX1 TUBB2A CDKN2B TWIST2 SOCS3 SQSTM1 TNFRSF11A DLK1 CD40 SLU7 PTPRU ENAH PHF6 CLEC4D EZH2 GLIPR1 GCLC WASF1 SHMT1 NFKB2 CDX2 KCNA3 MIR494 GGTLC5P TMED7
ERBB2 TNFRSF10C ABCB6 KLF6 PIP4K2A BRIP1 DKK1 STAT5B ANGPT2 UHMK1 MECOM REEP5 MAK16 APEX1 NNAT PRSS27 CYP1B1 CXCL8 PALB2 PDGFRB AXL RPRM CCR7 OGG1 LEF1
ANXA2 SH2B3 GYPA HOXD13 CTNNA1 RASA1 TP73 CTLA4 PLCE1 CXCR4 ABCC8 SLC12A3 SLC22A16 ARHGEF7 MIR1-2 CEBPB ABCA3 CDKN1A PLAU AHSA1 CREBBP ITGAX ACHE SSBP2 NEDD8
E2F7 HS3ST3B1 AIMP2 TLR2 DLAT KRT20 NT5C2 PIGA NQO1 SRI NCOR2 TCL1B CIB1 LILRB4 PIK3CD BCORL1 ATG7 MEF2C P2RX5 MPP1 IRF1 FYN TRH FOXC1 HS3ST2
GNL3 NELL1 RPS6 TAT HOXD11 DECR1 L3MBTL1 PAK3 FZD9 NF1 ISG20 SYCE1L CYP1A1 CYBA SAMHD1 IGKV2-29 S100A6 MEFV HOXB2 KDM1A FOXO4 CCNA1 IL10 IL23R SATB1
FOLR2 GSTM1 TRIM24 DERL1 CD55 PTPN4 HRX AP2A1 TET2 DKC1 PAEP GORASP1 EVPL MIR424 KLRC4-KLRK1 SET TYMS IL22 TNFRSF9 KITLG SDF4 NCR2 TXNL1 DOCK6 UCA1
MIR523 ICAM1 NGF HLA-DOA B2M CXCL1 BMAL1 FLT3 PDLIM5 EIF2AK2 ARHGAP26 NOD2 SRC PSMD9 NME1 ELF3 RBFOX2 NF2 CCL3L1 ENPP3 MCL1 NRAS SYNE2 MIR335 RELA
ARSD MYC PTP4A2 EP400 SMN2 ARHGEF2 CDA PLB1 PDCD1 CHPT1 SPO11 MPO E4F1 LYN HTC2 ASMTL ABCC11 NRP1 FER DHX16 MIR342 CD99 BCLAF1 DNMT3L MIR150
PRMT5 S100A8 IL27 SLC22A1 CDC25A SOX4 HOXB3 CLEC4C POLDIP2 EPC1 DLEU2 LTA KDM4C MIR10A IGKV@ NUP214 TLR9 PTK7 CASP9 RBM15 MAGEA3 OSCP1 RBM45 ASXL1 SBDS
ELF2 FES GRB10 CCR3 CASP3 MIR192 FUS RAF1 DNTT NFATC1 GAS2L1 AGO2 BCAT1 IDO1 ORC5 GLS AKAP13 SRSF2 TOP2A NSMCE2 SPANXC IRF2 SIGLEC5 HEMGN XIAP
CEP43 L3MBTL2 PAX5 MGMT CR1 SLC3A2 IRF7 ATXN1 GFI1 POT1 NFE2L2 GJA8 MIR29A MIR495 STX11 CD1D SYCP1 SIL1 IKBKG LBR KHSRP AADAC WT1-AS FRK OAP
NDRG1 FGF3 SIRT2 HLA-DRB1 THRA CALCA CTDSP1 ABO CD177 MTOR ATP1B1 MIR193A NOS2 KLRD1 CIP2A JAK2 TIAM1 HPSE2 ZBTB16 LIF ARID5B EPAS1 UBE2I TNFRSF18 MIR196A1
SGSM3 PRDM1 CBS ARTN SCN10A KAT6B ZEB2 PIK3R1 MVD KDM2B TANK MEG3 MIR222 ACP3 CDH1 NME2 FHL2 RITA1 CGB3 NT5C PGP ZFP36L2 CTAG1B INPP4B ZNF687
VENTX RAD51 ABCC5 CBL SAMD9L PRKAB1 WNK1 FANCD2 BMI1 KMT2A MVP GRAP2 SH3GL1 PROM1 CTDSPL ITGB1 CHGA TIMP1 XRCC1 GRN TNFRSF11B VSIG4 PLA2R1 MIR15A IL5
TNFSF9 FANCC PDIA3 HGF KLF1 PLK2 CDX4 INPP5D SKP2 MIR212 GSTK1 SOX17 MYH11 IL18 TWIST1 CDK19 IFNG RRM2B IL6R TGFB1 ATN1 KRT7 FOXO3 CD96 DDX43
CHL1 NXT1 SON DNAJC2 ZFP91 JAK1 ODC1 ABCG2 CD48 SMPD3 MIR30C2 NTRK1 PURA ANKRD28 NKG7 KIR3DL1 CSF3R IL13 PDLIM4 ZMYM2 ETS1 CDR3 LIFR P4HB GSK3B
HOXA4 LGALS3 CCNT2 ABCC4 SORL1 TFAP2A ID4 SUB1 CXCL13 FLT4 BAD RIPK3 CYP2E1 SLC26A4 NMS GSTT1 RNASE3 TPMT CD74 ERVK-25 IDH1 FGF4 MPL BST1 MLLT3
STK11 G6PD GNA15 GLI1 RMDN3 SPEN RHEBP1 TRAF6 ULBP2 HOXB6 BBC3 JAG1 PSC IGHV1-12 RMI1 FSCN1 KLF4 NSD1 LAP SGK1 PRDM2 HDAC6 FGR LYL1 MAP3K20
BMP6 DYM HOXA10 SCN4A NAMPT ZC3H15 SMG1 LDB3 CD2 INSR ZNF296 NOMO1 TRBV20OR9-2 RPSA PDGFB RAC2 LIN28A EWSR1 FOSB CD163 CALM3 BCL2 UGP2 PRKAA1 SMN1
KIR2DS2 GADD45GIP1 PICALM BARD1 MAML2 LAT2 NANOG PLK1 ABL1 APOBEC3B MMP14 NCOA2 SETD2 DHDDS FIS1 IL18R1 IGF2 HOXB8 ESR1 GLUL EGR1 ZMYND11 CARD16 S100A10 RHEBL1
BMP1 CIITA CDK6 EPHB2 ITGA4 CDC25B SMAD3 PPP2R2A POU1F1 RUNX1T1 ELL TESC CHD4 ERVK-18 UGCG ATM SFRP5 HLX TGM6 PCBP4 E2F4 WDTC1 GBX1 IL4 WT4
EIF4EBP1 CAV1 ABCB5 MAP2K7 DCC MOS TFRC SEPTIN11 CAMK4 KMT2E MOGS PLCB1 OPN1LW VAV1 SAI1 DDX46 GPI RASSF7 FRZB ULK1 RRAS CALM1 CHD8 CD72 HES1
SLC22A4 TNFRSF10B GAS6 VPS51 E2F1 GNA12 CGB5 CD80 SFRP1 TMED7-TICAM2 TRAF2 PHF23 MAP3K7 HK3 STAT5A RALBP1 ILK BCR NR5A2 MSH6 DAP MIR7977 MERTK PRIMA1 EPS15
APRT IL1RAP JARID2 ACE CRYZ ERVK-21 SPARC IL6 ANG GLIS2 ROCK1 SUZ12 SYCP3 ITGA5 FUT4 WNT11 IL2RA HLA-DQB1 COL11A2 CASP1 LDLR XRCC3 CEBPA TTC5 SCFV
SDC4 EIF4E TICAM2 PRDM16 CMPK1 RARG FCHSD2 DNMT3B PRMT1 MAPK7 PRAM1 PAG1 CXCL9 ERCC1 ANXA8 LPAR1 DIABLO INTS1 MAPK14 POU4F1 NTRK3 RAG1 GDE1 TK1 MIR23B
TGFBR1 GATA1 ERVK-8 TLR3 PCYT1A MIR16-1 PVT1 SPANXA1 ATR BTK CALM2 ZNF521 OPN1SW ELK1 PLAGL2 CRABP1 MIR486-1 BIRC2 DLL1 SLC29A1 MIRLET7A3 ETV6 PLCG1 CBFA2T3 CCND2
AKT1 DHODH CNR2 BCHE LPP KDR SMAD1 MN1 LTB CENPV ENO2 ARHGEF12 HLTF COX8A TOP3A CXCL17 CDK9 CXADRP1 AGRN SGO1 FAM215A DEXI MT-ND4 G6PC3 MIR130A
GNE COMMD3-BMI1 CDKN2B-AS1 MTHFR GPR84 MYB GZMB PAK1 SCT UBE3A PTEN GCLM HOXA9 LMO2 ICOSLG NR4A1 REG1A MIR19B1 FCGR2C HOXA7 KIR2DS1 TXNIP KAT6A HMOX1 CD9
MT-CO2 AKR1B1 PVR PNN IL27RA CDK4 SETMAR TPP1 SCPEP1 TET1 RTEL1 DEK PRTN3 SNAP91 CDC25C EP300 AR CILK1 EPOR MAP2K1 HSPA4 FANCL RGS2 CSF3 MIR375
MYH9 SLC22A3 GSN MATN1 FCGR3A IFNB1 MIR181A2 BCRP2 CD44 RBBP4 MUC1 MIR628 CNTNAP1 SLC1A5 SLC35G1 CTSG MDS2 PTPRT CEBPG PMS2 PARG MIR17HG DDX10 IL17F CDX1
MIR30C1 IL33R EGF SLC25A1 JUNB P3H3 USP42 POLG2 VEGFA CTAG1A KIR3DL2 XPO1 TLR4 IRF8 GAS5 ZNF704 SFRP2 THPO PURB RRM1 ID2 ASXL2 CNDP2 DDIT3 EBP
ASS1 KLF5 TIMP3 TRIB2 PPP1R13L CPNE3 CPQ PIN1 MIR137 CD6 AGFG2 MIR124-1 EBI3 CNKSR2 SETBP1 PRDX3 MLH1 ITGAM MDM2 LOC102724560 PSIP1 CDK2 CGB8 NR4A3 LCK
BAALC RASGRP4 SLC25A3 LEO1 HOXC13 EFNA5 VOPP1 MMP2 RAD21 PDCD7 NCR1 MIR34A ARR3 CBLB GSTP1 EEF1A2 MIR638 PTPN11 IER5 MIR146A REN FH NR2C2 PTPRA SMAD4
RUNX3 BTRC SEMA6A PML MSLN ULBP1 LAMP2 BPHL CD244 COLEC10 CD14 FGF13 MAL CRK PRDX2 IL17D AP5M1 DDX18 BAG1 DNMT3A CD82 ADCY7 IGFBP7 LILRB2 CTSH
MTSS1 LONP1 CCDC26 CAPG SIRPA TP53 SNF8 SHB TOP1 IAPP MIR203A MRGPRF DOT1L FABP4 RHOH SYT1 PRKAA2 VWF ABCB1 SIGLEC7 CCNB1 IL1B STAT3 APOBEC3G GNMT
DAXX CCR5 BUB1 ABCC6 CD276 MIR3151 CCL3L3 IGK DDX41 CDKN2A LCN2 DHX15 DAPK2 SLC25A16 DGUOK KIT CCL28 TBC1D9 RRM2 MIR29B2 JDP2 PDCD4 PCGF2 CDKN3 CDKN1B
BAK1 PTPRVP VDR ERN1 TOP2B RAC1 MDM4 ATG13 CD52 MME TCHP ABI1 IFNA1 DUSP7 NAT2 CD86 ERVK-19 BRAF HOXA5 EPC2 SGCZ RALGAPB TLE4 MIR145 SEPTIN2
EAF2 H3P44 TNFRSF10D CD200 ERVK-7 PRF1 TNFRSF10A HPR MIR19A DDR1 SPP1 TBCE CYP2C19 HMMR PRAME SPESP1 AVEN PIK3CB KSR2 BCS1L APAF1 HSF1 HAVCR2 PTPRC BUB1B
TRPS1 CSF1 FBXW4 PIM2 RUNX1 MIR139 DCK REL LEPR CD93 PDK1 SPACA3 ZHX2 RGPD2 PIM3 GGT1 MYBL2 DICER1 LEUTX ERCC5 MIR223 MAPK3 IL11 NBEAL2 PRB1
SPANXA2 HDAC3 CCL5 FOXP3 FGF2 GUSB CCL3 PTPRJ HSPB1 POGLUT1 TRIP11 CACNA1G U2AF1 BACH2 BCL2L10 STAG2 MSX1 BLVRB POU2F1 OPRK1 MALAT1 CASP2 YBX3 ALOX12 F3
IL2 ITGB2 VIM HLA-C TUG1 HOXB5 BAX EFS CD19 FLT3LG THY1 POTEF MIR221 ANXA4 MIRLET7B MT1G PLAUR PTPA BCL2L11 NT5E H2AZ1 POLR2MP1 FXYD5 MKNK1 CST3
EBF3 IL7R TSC1 TRIO BCL10 EHMT2 COP1 FCGR1A CDKN1C TSC22D1 RARA SVIL YJU2 NLRP2 MBL2 CD47 TRIB3 ALOX5 SIRT1 RPS6KB1 GATA2 VEGFC MYDGF CLEC7A PAWR
AIFM1 TAM BLM ABCC1 POLE4 MTAP RPN1 CCN1 FASLG SSX2 NSD3 ELANE FOXP1 GSK3A SF3B2 HSP90AB1 PRKAR1A IL6ST IMP3 PSMD12 PLAG1 SOAT1 CXADR AMELX CD33
ACP1 SEPTIN9 CSN2 CHIC2 MIR4319 IL1A TSG101 QRSL1 HMGB1 TRIM13 TIE1 POLD4 ANK1 ERG HDAC2 HSPA9 VTRNA2-1 TMBIM6 JUN PF4 DAPK1 MIR196B HPSE PTPN6 ROBO4
ABCC2 ERVK-9 NT5DC3 GAB2 IDH2 PCDHA@ PIR ACTB FGFR4 PDGFRA SF3B1 HOXA@ CYP2B6 LOC102723996 BRD4 BACH1 CDK8 HOXB1 THBD F2R ERVK-24 MED1 RABGAP1L TERF1 CHMP5
PIK3CG KAT5 TCL1A ELF5 FOS CHFR BCOR HEXIM1 DLL4 SLCO6A1 IL1RN COL18A1 RPL23 PSMB6 MAFB TNFSF18 PPP1R1A HFE UQCRFS1 MLLT1 FZD4 CAPN2 PER2 SEPTIN6 ABCA1
MTG1 HSP90AA1 NOX4 EXOSC5 GATA4 CCND3 LIG4 NR1I3 CAMLG MIR21 IL24 RFC3 PARP1 EFNA2 CD1A MIR193B CSF2 PTH HDAC9 GPR183 DYRK1A GGTLC3 PTP4A3 CADM1 PBX1
ELAVL2 IL15 OLIG2 NMU PIK3CA MPRIP LEP NR3C1 CDK1 INTS2 GTF2H4 ASCC1 PRRT2 HRAS PAFAH1B1 PCNA BCL11A MSH3 USB1 TERT HOXB@ NRP2 FPGS FOLR1 TBX22
SOX7 MIR125B1 DCLRE1C TMEM132D ANXA8L1 LMLN PRKCD HOXC11 RNF19A FHIT CLOCK WDR5 HOTAIR CBLL2 SYK SELE TLE1 IGKV1-5 PBX3 BIRC5 CDH2 CBR3 IL2RB INS SMYD5
CGA MIR377 EGFL7 IL3RA FCGRT WT1 BCL11B CYP1A2 DLX4 MAGT1 IGFBP2 IKZF1 MAPK8 PRL LINC01193 BMP4 PKLR ABL2 AKR1C4 FBN2 FLT1 NOTCH1 SMR3B BAAT CCL22
PLA2G4A LRPPRC MIXL1 IFI27 S100A9 WLS NELL2 MIR4739 NTF3 DFFB FN1 BABAM2 GTF2I NCR3 KCNH2 ERCC4 CHEK1 LGALS12 CLC MNX1 RBMS3 CHD1 MIRLET7C MYH10 ENDOG
CTSZ H1-0 AGRP TNF FANCG PRC1 SKI NUP98 CD79A ZNRD2 HLA-A CFLAR HCLS1 ANGPT1 IL3 NT5C3A CDC7 NCAM1 SRPK2 APTX MIR126 PXDN MT3 UCN MRTFA
TAF15 MET RASGRP1 PRDX4 PPP1R11 BTG1 CTNNB1 HDAC1 MTR SMARCA5 POU2F2 CASP8 MXD1 MTTP CD40LG ABCC3 F2RL1 ZNF23 FAS ITGA6 LBX1 CASR CTSB TNFSF10 GBX2
TERC GJA1 RAP1GDS1 ADAM17 SMARCA1 NBN JAK3 TLE5 SWT1 ANXA6 ASH2L CD36 MYCN AURKA CETN1 SOCS2 DNER S100A12 AKR1C3 AFF1 SOCS1 PDCD1LG2 LAIR1 RIPK1 CHIT1
ZBTB7A BRCA1 SPTBN1 ARID4A ST3GAL5 HLA-G ATP7A MZB1 MIR143 SPG7 CD200R1 PPARG TCEA2 IFI30 KDM5A APP NUMB CKMT2 MLC1 MIR100 XPC LIN28B TBXT HHEX CORT
KLHL1 MMP15 HOXB4 PTBP1 CEBPD NR2F6 CXCR2 CD7 GABPA ITGAL ALL1 FANCF CCND1 PRKN CBFA2T2 CALR HCK TEK SEMG1 KRT31 MIR125A RBP1 IRF3 FAT1 PIK3C3
ELF4 NPM1 CDR1 FANCA MTDH SHKBP1 RACK1 SCLY IGH LRP1 PDC CD83 MIR29B1 MLLT6 CCNE2 LLGL1 FNBP1 TNFSF8 PBK STMN1 SSX2B CCL17 SUMO1 MAP2K4 ELN
H1-2 PRRX1 PRAP1 MX1 HOXB9 NUDCD1 WIPI1 ARHGEF3 MEIS1 RUNX2 RPS19 ELF1 FGFR1 FXYD6 PBX2 MIR32 FOXM1 ROS1 PIM1 CPOX INVS MSH2 EHD3 ERC1 MATK
ETS2 WNT5A S100A4 CEBPZ RXRA CXCL12 HIC1 SLC22A2 MAPK1 CHEK2 SETDB1 MIR378A EGFR WDHD1 TNFSF4 HDAC8 TET3 OLFM4 LETMD1 PLN ZNF331 SALL4 BRCA2 IFNA13 RB1
ITGA2B SLC5A8 RASGRF1 HOXA13 PTGS2 LAMC2 RET MLLT11 SPHKAP CFHR1 PTPN1 RIMS2 AFDN LYZ MAGEB2 CXCL5 RAB40B NFYB PLSCR1 SPI1 ATF1 DPP6 CYP2D6 GATM TBCC
WIPI2 CAMP MIR142 NCOR1 MT-CO1 MS4A1 SLC12A9 JAM3 CITED2 WAS HOXA11 PRKCB NAT9 TNFRSF1A CD59 SELL MIR155 CCL2 TNFRSF1B HNRNPH1 CES2 MARCKSL1 FIP1L1 DHH SLC2A4RG
KIR2DL1 FLI1 CLEC12A MIR191 MIR370 ELOF1 IKBKB ASRGL1 CBR1 SMARCB1 KEAP1 ADM SDS KRAS TSPAN33 FBXO8 TAOK2 MSC CD34 ITPKB PRKCA ANXA5 PLCB4 MUL1 WIF1
AMER1 HNF4A CD38 MLF1 CBFB XBP1 ARHGAP24 ANPEP CSF1R MLLT10 CREB1 MSI2 KAT2A HNRNPK TFR2 FCGR2A KNL1 SRRM2 MPG HPGDS MRPL28 UBASH3B EIF3A H2AX TRIP12
FANCB SLC5A5

Gene set: Leukemia, Myelocytic, Acute
